yolk sac mesenchyme
Mus musculus, Alliance of Genome Resources curated wild-type expression

Identifier: EMAPA:16267
Parent terms: is a extraembryonic mesenchyme; part of yolk sac
Child terms with annotated genes: blood island (66)
Aspect: anatomical structure

Genes expressed here (101):
- Vegfa (vascular endothelial growth factor A): (TS12, knock-in reporter) PMID:10433823
- Zfat (zinc finger and AT hook domain containing): (TS15, knock-in reporter) PMID:30106088
- Daam1 (dishevelled associated activator of morphogenesis 1): (TS13, RNA in situ) PMID:15533824
- Tek (TEK receptor tyrosine kinase): (TS15, RT-PCR) PMID:25009997
- Foxk1 (forkhead box K1): (TS17, RNase protection) PMID:9152011; (TS20, RNase protection) PMID:9152011
- Ctsd (cathepsin D): (TS19, immunohistochemistry) PMID:1372572
- Acta2 (actin alpha 2, smooth muscle, aorta): (TS17, immunohistochemistry) PMID:21401944; (TS19, immunohistochemistry) PMID:21401944; 1 more
- Gata1 (GATA binding protein 1): (TS15, immunohistochemistry) PMID:12393529
- Pdgfa (platelet derived growth factor, alpha): (TS20, immunohistochemistry) PMID:7588258
- Dhh (desert hedgehog): (TS20, RT-PCR) PMID:9152011; (TS17, RT-PCR) PMID:9152011
- Fgf2 (fibroblast growth factor 2): (TS19, immunohistochemistry) PMID:1372572
- Nrp1 (neuropilin 1): (TS13, immunohistochemistry) PMID:22051878
- Mki67 (antigen identified by monoclonal antibody Ki 67): (TS15, immunohistochemistry) PMID:22187428
- Col18a1 (collagen, type XVIII, alpha 1): (TS22, RNA in situ) PMID:15188432; (TS16, immunohistochemistry) PMID:15188432; 1 more
- Flt1 (FMS-like tyrosine kinase 1): (TS15, RNA in situ) PMID:8573716
- Phlda2 (pleckstrin homology like domain, family A, member 2): (TS12, RNA in situ) PMID:12141432
- Egfl7 (EGF-like domain 7): (TS12, knock-in reporter) PMID:9986727; (TS19, knock-in reporter) PMID:9986727; 2 more
- Col6a1 (collagen, type VI, alpha 1): (TS21, immunohistochemistry) PMID:8806434; (TS17, RNA in situ) PMID:8806434; 4 more
- Ins2 (insulin II): (TS20, RNA in situ) PMID:9291463
- Fxyd5 (FXYD domain-containing ion transport regulator 5): (TS13, immunohistochemistry) PMID:41562864
- Cdh5 (cadherin 5): (TS15, RNA in situ) PMID:8555485
- Fcer1g (Fc receptor, IgE, high affinity I, gamma polypeptide): (TS13, immunohistochemistry) PMID:41562864
- Hspa1a (heat shock protein family A (Hsp70) member 1A): (TS23, northern) PMID:3582732
- Esrra (estrogen related receptor, alpha): (TS13, RNA in situ) PMID:9256346
- Dot1l (DOT1 like histone lysine methyltransferase): (TS15, knock-in reporter) PMID:18787701
- Eea1 (early endosome antigen 1): (TS15, immunohistochemistry) PMID:30111582
- Pim1 (Pim1, proto-oncogene, serine/threonine kinase): (TS16, RNA in situ) PMID:10713710
- Lef1 (lymphoid enhancer binding factor 1): (TS15, RNA in situ) PMID:16892173
- Col6a3 (collagen, type VI, alpha 3): (TS17, RNA in situ) PMID:8806434; (TS21, immunohistochemistry) PMID:8806434; 4 more
- Lcp1 (lymphocyte cytosolic protein 1): (TS17, immunohistochemistry) PMID:7655078; (TS24, immunohistochemistry) PMID:7655078
- Foxf1 (forkhead box F1): (TS15, RNA in situ) PMID:9486531; (TS13, RNA in situ) PMID:9486531
- Foxs1 (forkhead box S1): (TS17, RNase protection) PMID:9152011; (TS20, RNase protection) PMID:9152011
- Pecam1 (platelet/endothelial cell adhesion molecule 1): (TS13, immunohistochemistry) PMID:41562864; (TS15, immunohistochemistry) PMID:15162510
- Smad2 (SMAD family member 2): (TS17, immunohistochemistry) PMID:12799085; (TS13, immunohistochemistry) PMID:12799085; 1 more
- Vcl (vinculin): (TS15, immunohistochemistry) PMID:20737513; (TS17, immunohistochemistry) PMID:21401944; 1 more
- Scarf1 (scavenger receptor class F, member 1): (TS13, immunohistochemistry) PMID:41562864
- Ift27 (intraflagellar transport 27): (TS15, immunohistochemistry) PMID:24586199
- T (brachyury, T-box transcription factor T): (TS15, RT-PCR) PMID:25009997
- Fn1 (fibronectin 1): (TS21, immunohistochemistry) PMID:7526952; (TS13, RNA in situ) PMID:15175265; 1 more
- Tet3 (tet methylcytosine dioxygenase 3): (TS13, RNA in situ) PMID:29108636
- Srf (serum response factor): (TS17, immunohistochemistry) PMID:21401944; (TS19, immunohistochemistry) PMID:21401944; 1 more
- Gkn2 (gastrokine 2): (TS22, immunohistochemistry) PMID:25290738
- Pdgfb (platelet derived growth factor subunit B): (TS20, immunohistochemistry) PMID:7588258
- Tet1 (tet methylcytosine dioxygenase 1): (TS13, RNA in situ) PMID:29108636
- Pdgfra (platelet derived growth factor receptor, alpha polypeptide): (TS20, immunohistochemistry) PMID:7588258
- Mfge8 (milk fat globule EGF and factor V/VIII domain containing): (TS17, immunohistochemistry) PMID:26206421
- Col6a2 (collagen, type VI, alpha 2): (TS17, RNA in situ) PMID:8806434; (TS21, RNA in situ) PMID:8806434; 4 more
- Igf2 (insulin-like growth factor 2): (TS12, immunohistochemistry) PMID:1964408
- Gprc5b (G protein-coupled receptor, family C, group 5, member B): (TS23, immunohistochemistry) PMID:17652913; (TS25, immunohistochemistry) PMID:17652913; 1 more
- Alox15 (arachidonate 15-lipoxygenase): (TS24, immunohistochemistry) PMID:36206855
- Pdgfrb (platelet derived growth factor receptor, beta polypeptide): (TS20, immunohistochemistry) PMID:7588258
- Itga5 (integrin alpha 5 (fibronectin receptor alpha)): (TS20, immunohistochemistry) PMID:21401944
- Elk3 (ETS transcription factor ELK3): (TS13, RNA in situ) PMID:11287193
- Ccdc47 (coiled-coil domain containing 47): (TS15, RT-PCR) PMID:25009997
- Bmp2 (bone morphogenetic protein 2): (TS17, RT-PCR) PMID:9152011; (TS20, RT-PCR) PMID:9152011
- Slc40a1 (solute carrier family 40 (iron-regulated transporter), member 1): (TS15, immunohistochemistry) PMID:16787915
- Xist (inactive X specific transcripts): (TS21, RT-PCR) PMID:15992549
- Ptk2 (PTK2 protein tyrosine kinase 2): (TS15, immunohistochemistry) PMID:20737513
- Foxj3 (forkhead box J3): (TS20, RNase protection) PMID:9152011; (TS17, RNase protection) PMID:9152011
- Vcam1 (vascular cell adhesion molecule 1): (TS21, immunohistochemistry) PMID:7526952
- Sox18 (SRY (sex determining region Y)-box 18): (TS12, RNA in situ) PMID:10742113; (TS15, RNA in situ) PMID:10742113
- Hoxb6 (homeobox B6): (TS13, RNA in situ) PMID:9108390
- Notch1 (notch 1): (TS13, RNA in situ) PMID:1426644
- Bcas3 (BCAS3 microtubule associated cell migration factor): (TS13, immunohistochemistry) PMID:16099728
- Hand1 (heart and neural crest derivatives expressed 1): (TS12, RNA in situ) PMID:19233126
- Cited2 (Cbp/p300-interacting transactivator, with Glu/Asp-rich carboxy-terminal domain, 2): (TS15, RNA in situ) PMID:23243273; (TS22, knock-in reporter) PMID:16579983
- Snai2 (snail family zinc finger 2): (TS13, RNA in situ) PMID:9659933
- Epo (erythropoietin): (TS13, RNA in situ) PMID:9108390
- Rapgef2 (Rap guanine nucleotide exchange factor (GEF) 2): (TS13, immunohistochemistry) PMID:17826737
- Smo (smoothened, frizzled class receptor): (TS13, immunohistochemistry) PMID:22051878
- Kit (Kit proto-oncogene receptor tyrosine kinase): (TS13, immunohistochemistry) PMID:41562864; (TS15, RNA in situ) PMID:1699718
- Bmp4 (bone morphogenetic protein 4): (TS17, RT-PCR) PMID:9152011; (TS20, RT-PCR) PMID:9152011
- Prrx1 (paired related homeobox 1): (TS13, RNA in situ) PMID:7577675
- Pls3 (plastin 3 (T-isoform)): (TS20, immunohistochemistry) PMID:7655078; (TS22, immunohistochemistry) PMID:7655078; 1 more
- Gcnt2 (glucosaminyl (N-acetyl) transferase 2): (TS12, immunohistochemistry) PMID:1964408
- Sparc (secreted acidic cysteine rich glycoprotein): (TS20, northern) PMID:3384223
- Cnbp (cellular nucleic acid binding protein): (TS12, RNA in situ)
- Tie1 (tyrosine kinase with immunoglobulin-like and EGF-like domains 1): (TS12, RNA in situ) PMID:7647376
- Vegfb (vascular endothelial growth factor B): (TS13, RNA in situ) PMID:10340753
- Hpn (hepsin): (TS20, RNA in situ) PMID:12744720
- Tet2 (tet methylcytosine dioxygenase 2): (TS13, RNA in situ) PMID:29108636
- Fgfr1 (fibroblast growth factor receptor 1): (TS19, immunohistochemistry) PMID:1372572
- Mest (mesoderm specific transcript): (TS13, RNA in situ)
- Kdr (kinase insert domain protein receptor): (TS15, RNA in situ) PMID:7681362; (TS15, RNA in situ) PMID:9486531; 2 more
- Prkcq (protein kinase C, theta): (TS15, RNA in situ) PMID:11335134
- Plpp3 (phospholipid phosphatase 3): (TS13, knock-in reporter) PMID:19123136
- Tfrc (transferrin receptor): (TS15, immunohistochemistry) PMID:16787915
- Hbb-y (hemoglobin Y, beta-like embryonic chain): (TS20, RNase protection) PMID:9152011
- Cd34 (CD34 antigen): (TS17, immunohistochemistry) PMID:26206421; (TS13, immunohistochemistry) PMID:7528578; 2 more
- Itga2b (integrin alpha 2b): (TS15, immunohistochemistry) PMID:12393529
- Afp (alpha fetoprotein): (TS20, RNase protection) PMID:9152011
- Rara (retinoic acid receptor, alpha): (TS13, RNA in situ) PMID:15175265
- Ccnd3 (cyclin D3): (TS12, RNA in situ) PMID:9603423
- Bmp6 (bone morphogenetic protein 6): (TS17, RT-PCR) PMID:9152011; (TS20, RT-PCR) PMID:9152011
- H19 (H19, imprinted maternally expressed transcript): (TS19, RT-PCR) PMID:9770268; (TS20, RT-PCR) PMID:9770268
- Rps28 (ribosomal protein S28): (TS13, knock-in reporter) PMID:9784405
- Itga4 (integrin alpha 4): (TS21, immunohistochemistry) PMID:7526952
- Ceacam1 (CEA cell adhesion molecule 1): (TS20, RNA in situ) PMID:2133556
- Flvcr1 (feline leukemia virus subgroup C cellular receptor 1): (TS13, RNA in situ) PMID:18258918
- Prrx2 (paired related homeobox 2): (TS13, RNA in situ) PMID:7577675
- Ahnak (AHNAK nucleoprotein): (TS13, immunohistochemistry) PMID:11284963; (TS13, RNA in situ) PMID:11284963

Further genes annotated to more specific terms (47):
- Abcg2 (ATP binding cassette subfamily G member 2 (Junior blood group))
- Ablim1 (actin-binding LIM protein 1)
- Aff1 (AF4/FMR2 family, member 1)
- Brpf1 (bromodomain and PHD finger containing, 1)
- Cited4 (Cbp/p300-interacting transactivator, with Glu/Asp-rich carboxy-terminal domain, 4)
- Dppa3 (developmental pluripotency-associated 3)
- Eomes (eomesodermin)
- Epb42 (erythrocyte membrane protein band 4.2)
- Epor (erythropoietin receptor)
- Erg (ETS transcription factor)
- Foxh1 (forkhead box H1)
- Hba (hemoglobin alpha chain complex)
- Hba-x (hemoglobin X, alpha-like embryonic chain in Hba complex)
- Hbb-b1 (hemoglobin, beta adult major chain)
- Hbb-b2 (hemoglobin, beta adult minor chain)
- Hbb-bh1 (hemoglobin Z, beta-like embryonic chain)
- Hhex (hematopoietically expressed homeobox)
- Ifitm3 (interferon induced transmembrane protein 3)
- Ikzf1 (IKAROS family zinc finger 1)
- Ikzf2 (IKAROS family zinc finger 2)
- Inka1 (inka box actin regulator 1)
- Jdp2 (Jun dimerization protein 2)
- Lmo2 (LIM domain only 2)
- Lrp2 (low density lipoprotein receptor-related protein 2)
- Mmp9 (matrix metallopeptidase 9)
- Mmrn2 (multimerin 2)
- Ms4a3 (membrane-spanning 4-domains, subfamily A, member 3)
- Ran (RAN, member RAS oncogene family)
- Rasip1 (Ras interacting protein 1)
- Reln (reelin)
- Ric8a (RIC8 guanine nucleotide exchange factor A)
- Runx1 (runt related transcription factor 1)
- Runx2 (runt related transcription factor 2)
- Runx3 (runt related transcription factor 3)
- Sgpl1 (sphingosine phosphate lyase 1)
- Slc39a8 (solute carrier family 39 (metal ion transporter), member 8)
- Slc43a1 (solute carrier family 43, member 1)
- Smox (spermine oxidase)
- Sox17 (SRY (sex determining region Y)-box 17)
- Sox7 (SRY (sex determining region Y)-box 7)
- Tal1 (T cell acute lymphocytic leukemia 1)
- Tmem14c (transmembrane protein 14C)
- Tmod1 (tropomodulin 1)
- Tspan32 (tetraspanin 32)
- Vezf1 (vascular endothelial zinc finger 1)
- Vps26a (VPS26 retromer complex component A)
- Zfpm1 (zinc finger protein, multitype 1)
